Organism: Schizosaccharomyces pombe
Source: PomBase single-locus phenotype annotations

Genes whose perturbation gives this phenotype (1):
- dis1 (TOG/XMAP215 microtubule plus end tracking polymerase Dis1): dis1-203 (partial_amino_acid_deletion, Not assayed or wild type, microscopy) PMID:11683390

Phenotype: abnormal cell cycle arrest in mitotic M phase with abnormal spindle
A cellular process phenotype in which progression through the mitotic cell cycle is arrested in M phase under conditions where arrest does not normally occur, and the position or morphology of the mitotic spindle is abnormal.
Identifier: FYPO:0004532
Synonyms: abnormal cell cycle arrest in mitotic M phase with abnormal mitotic spindle; abnormal cell cycle arrest in mitotic M phase with abnormal spindle during vegetative growth; abnormal mitotic cell cycle arrest in M phase with abnormal spindle
Parent terms: is a abnormal mitotic spindle; is a abnormal cell cycle arrest in mitotic M phase
